# FOXE1 (forkhead box E1)

Organism: Homo sapiens
Source: TFLink, small-scale evidence

Targets (3):
- MSX1 (msh homeobox 1): inferred by curator [TRRUST]; PMID 21177256, 29087512
- TPO (thyroid peroxidase): inferred by curator [TRRUST]; PMID 20094846, 10329730, 8602863, 29087512
- TSG101 (tumor susceptibility 101): inferred by curator [TRRUST]; PMID 29087512, 21556761
